Relations of Homo sapiens RAB5A in curated interaction databases, through Pathway Commons

RAB5A interacts with ABCD3 (IntAct/BioGRID) [PMID 29568061, 34079125]; ACAP2 (IntAct/BioGRID) [PMID 31980649]; ACBD3 (BioGRID) [PMID 34079125]; ACBD5 (BioGRID) [PMID 34079125]; ACSL3 (IntAct/BioGRID) [PMID 31980649, 34079125]; ACSL4 (BioGRID) [PMID 21252234]; ACTR1A (IntAct/BioGRID) [PMID 31980649]; ADCY9 (BioGRID) [PMID 34079125]; AGK (IntAct/BioGRID) [PMID 31980649]; AGR2 (BioGRID) [PMID 30575818]; AGTR1 (BioGRID/HPRD) [PMID 11682489, 20943774]; AKAP1 (BioGRID) [PMID 34079125]; AKAP12 (BioGRID) [PMID 34079125]; ALCAM (IntAct/BioGRID) [PMID 31980649]; ALDH1A3 (IntAct/BioGRID) [PMID 31980649]; ALDH3A2 (BioGRID) [PMID 34079125]; ALS2 (IntAct) [PMID 21300063]; ALS2CL (BioGRID) [PMID 15388334]; ANKFY1 (IntAct/DIP/BioGRID) [PMID 15328530, 24102721, 34079125]; ANKLE2 (BioGRID) [PMID 34079125]; AP1AR (BioGRID) [PMID 34079125]; AP1G1 (IntAct/BioGRID) [PMID 31980649]; APBB1 (BioGRID) [PMID 34079125]; APBB2 (BioGRID) [PMID 34079125]; APPL1 (IntAct/BioGRID/HPRD) [PMID 15016378, 16622416, 17581628, 18034774, 29568061, 32296183 and 1 more].
RAB5A interacts with APPL2 (IntAct/BioGRID/HPRD) [PMID 15016378, 18034774, 29568061, 34079125]; ARF1 (BioGRID) [PMID 26344197]; ARFGAP2 (BioGRID) [PMID 34079125]; ARFGAP3 (BioGRID) [PMID 34079125]; ARFGEF3 (BioGRID) [PMID 34079125]; ARFIP1 (BioGRID) [PMID 34079125]; ARHGAP1 (BioGRID) [PMID 34079125]; ARHGAP12 (IntAct/BioGRID) [PMID 31980649]; ARL13B (BioGRID) [PMID 34079125]; ASPH (IntAct/BioGRID) [PMID 31980649]; ATE1 (IntAct/BioGRID) [PMID 28514442, 33961781]; ATG2B (BioGRID) [PMID 34079125]; ATG9A (BioGRID) [PMID 21068542]; ATP13A2 (BioGRID) [PMID 22768177]; ATP13A3 (BioGRID) [PMID 34079125]; ATP1A1 (BioGRID) [PMID 34079125]; ATP2B1 (BioGRID) [PMID 34079125]; ATP5MJ (IntAct/BioGRID) [PMID 31980649]; ATP6AP2 (BioGRID) [PMID 34079125]; ATP6V1B2 (BioGRID) [PMID 34079125]; AUP1 (BioGRID) [PMID 34079125]; BAG3 (BioGRID) [PMID 23824909]; BAG6 (BioGRID) [PMID 30804014]; BASP1 (BioGRID) [PMID 34079125]; BCAP31 (BioGRID) [PMID 34079125].
RAB5A interacts with BCL2L13 (BioGRID) [PMID 34079125]; BCLAF1 (IntAct/BioGRID) [PMID 31980649]; BET1L (BioGRID) [PMID 34079125]; BLTP2 (IntAct/BioGRID) [PMID 31980649]; BLTP3A (BioGRID) [PMID 34079125]; BLTP3B (IntAct/BioGRID) [PMID 29568061, 34079125]; BNIP2 (BioGRID) [PMID 34079125]; BRAF (BioGRID) [PMID 34079125]; BSG (BioGRID) [PMID 34079125]; BTRC (BioGRID) [PMID 25900982]; C18orf21 (BioGRID) [PMID 33961781]; C1orf216 (IntAct) [PMID 32814053]; C1orf35 (BioGRID) [PMID 33961781]; C1orf52 (IntAct/BioGRID) [PMID 26496610]; CACHD1 (BioGRID) [PMID 34079125]; CAD (IntAct/BioGRID) [PMID 31980649]; CAMK2A (IntAct) [PMID 32814053]; CAMLG (BioGRID) [PMID 34079125]; CAMSAP3 (IntAct/BioGRID) [PMID 31980649]; CANX (IntAct/BioGRID) [PMID 31980649]; CARM1 (IntAct/BioGRID) [PMID 31980649]; CAV1 (BioGRID) [PMID 34079125]; CAVIN1 (IntAct/BioGRID) [PMID 26496610]; CC2D1A (BioGRID) [PMID 34079125]; CCAR2 (IntAct/BioGRID) [PMID 31980649].
RAB5A interacts with CCDC120 (IntAct) [PMID 32814053]; CCDC25 (BioGRID) [PMID 34079125]; CCDC47 (BioGRID) [PMID 34079125]; CCDC88C (IntAct/BioGRID) [PMID 31980649]; CCR1 (BioGRID) [PMID 33961781]; CDC73 (BioGRID) [PMID 27462432]; CDCA3 (BioGRID) [PMID 34079125]; CDK5RAP3 (BioGRID) [PMID 34079125]; CDKAL1 (BioGRID) [PMID 34079125]; CDKN2A (IntAct/BioGRID) [PMID 29568061]; CEMIP2 (BioGRID) [PMID 34079125]; CENPM (BioGRID) [PMID 33961781]; CFTR (IntAct/BioGRID) [PMID 19398555, 21455491, 26618866, 36012204]; CHM (IntAct/BioGRID) [PMID 8294464, 28514442, 29568061, 33961781]; CHML (IntAct/BioGRID/HPRD) [PMID 8294464, 9730828, 28514442, 29568061, 33961781, 34079125]; CHMP5 (BioGRID) [PMID 27764233]; CHMP7 (BioGRID) [PMID 34079125]; CIAO2B (IntAct) [PMID 32814053]; CISD2 (BioGRID) [PMID 34079125]; CIT (BioGRID) [PMID 31586073]; CKAP4 (BioGRID) [PMID 34079125]; CKAP5 (IntAct/BioGRID) [PMID 31980649]; CLCC1 (BioGRID) [PMID 34079125]; CLCN7 (BioGRID) [PMID 34079125]; CLMN (BioGRID) [PMID 34079125].
RAB5A interacts with CLNS1A (IntAct/BioGRID) [PMID 31980649]; CNBP (IntAct/BioGRID) [PMID 31980649]; COG3 (BioGRID) [PMID 34079125]; COL1A2 (IntAct/BioGRID) [PMID 26496610]; COMT (IntAct/BioGRID) [PMID 31980649]; COPRS (IntAct/BioGRID) [PMID 31980649]; CPD (BioGRID) [PMID 34079125]; CPNE8 (BioGRID) [PMID 34079125]; CRABP2 (IntAct/BioGRID) [PMID 31980649]; CTNND1 (BioGRID) [PMID 34079125]; CTSD (BioGRID) [PMID 26344197]; CXADR (BioGRID) [PMID 34079125]; DBN1 (IntAct/BioGRID) [PMID 31980649]; DCTN4 (IntAct/BioGRID) [PMID 31980649]; DDHD2 (BioGRID) [PMID 34079125]; DDRGK1 (BioGRID) [PMID 32807901, 34079125]; DDX19B (BioGRID) [PMID 26186194]; DDX21 (IntAct/BioGRID) [PMID 31980649]; DDX24 (IntAct/BioGRID) [PMID 29568061]; DDX47 (IntAct/BioGRID) [PMID 31980649]; DDX52 (IntAct/BioGRID) [PMID 29568061]; DDX54 (IntAct/BioGRID) [PMID 29568061]; DENND4C (BioGRID) [PMID 34079125]; DEPDC1B (BioGRID) [PMID 34079125]; DERL2 (BioGRID) [PMID 33961781].
RAB5A interacts with DHX9 (IntAct/BioGRID) [PMID 31980649]; DIAPH3 (BioGRID) [PMID 34079125]; DLAT (IntAct/BioGRID) [PMID 29568061]; DLG1 (BioGRID) [PMID 34079125]; DLST (IntAct/BioGRID) [PMID 29128334]; DMXL1 (BioGRID) [PMID 34079125]; DMXL2 (BioGRID) [PMID 34079125]; DNAAF2 (BioGRID) [PMID 26186194]; DNM1L (BioGRID) [PMID 34079125]; DOP1B (BioGRID) [PMID 34079125]; DPP7 (IntAct/BioGRID) [PMID 31980649]; DSC2 (BioGRID) [PMID 34079125]; DSG2 (BioGRID) [PMID 34079125]; DST (BioGRID) [PMID 34079125]; DUSP22 (BioGRID) [PMID 27432908]; DUSP9 (BioGRID) [PMID 27432908, 28675297]; DYNC1H1 (IntAct/BioGRID) [PMID 31980649]; ECE1 (BioGRID) [PMID 34079125]; EEA1 (BIND/IntAct/BioGRID/HPRD) [PMID 9697774, 10491193, 10720461, 11493665, 11718716, 11870209 and 9 more]; EFNB1 (BioGRID) [PMID 34079125]; EFNB2 (BioGRID) [PMID 34079125]; EGFR (BioGRID) [PMID 12783862, 24644286]; EHBP1 (BioGRID) [PMID 34079125]; EHD1 (BioGRID) [PMID 34079125]; EHD4 (BioGRID) [PMID 34079125].
RAB5A interacts with EIF2AK3 (BioGRID) [PMID 34079125]; EIF3A (IntAct/BioGRID) [PMID 31980649]; EIF3B (IntAct/BioGRID) [PMID 31980649]; EIF3C (IntAct/BioGRID) [PMID 31980649]; EIF3CL (IntAct/BioGRID) [PMID 31980649]; EIF3E (IntAct/BioGRID) [PMID 31980649]; EIF3F (IntAct/BioGRID) [PMID 31980649]; EIF3G (IntAct/BioGRID) [PMID 31980649]; EIF3H (IntAct/BioGRID) [PMID 31980649]; EIF3I (IntAct/BioGRID) [PMID 31980649]; EIF3J (IntAct/BioGRID) [PMID 31980649]; EIF3K (IntAct/BioGRID) [PMID 31980649]; EIF3L (IntAct/BioGRID) [PMID 31980649]; EIF3M (IntAct/BioGRID) [PMID 31980649]; EIF4B (IntAct/BioGRID) [PMID 31980649]; ELAVL1 (BioGRID) [PMID 19322201]; ELOVL1 (BioGRID) [PMID 33961781]; EMC1 (BioGRID) [PMID 27342126]; EMD (IntAct/BioGRID) [PMID 29568061, 34079125]; ENTPD6 (IntAct/BioGRID) [PMID 26496610]; EPCAM (IntAct/BioGRID) [PMID 31980649]; EPHA2 (BioGRID) [PMID 34079125]; ERBIN (BioGRID) [PMID 34079125]; ERH (IntAct/BioGRID) [PMID 31980649]; ESYT1 (BioGRID) [PMID 34079125].
RAB5A interacts with ESYT2 (BioGRID) [PMID 34079125]; EXD2 (BioGRID) [PMID 34079125]; EXOC3 (BioGRID) [PMID 34079125]; FAM114A2 (BioGRID) [PMID 34079125]; FAM120A (IntAct/BioGRID) [PMID 31980649]; FAM131B (BioGRID) [PMID 34079125]; FAM135A (IntAct/BioGRID) [PMID 29568061, 34079125]; FAM162A (IntAct/BioGRID) [PMID 31980649]; FAM219A (BioGRID) [PMID 34079125]; FAM3C (IntAct/BioGRID) [PMID 31980649]; FAM83B (BioGRID) [PMID 34079125]; FAM91A1 (BioGRID) [PMID 34079125]; FANCG (IntAct) [PMID 32814053]; FANCI (IntAct/BioGRID) [PMID 31980649]; FARSA (IntAct/BioGRID) [PMID 31980649]; FBL (IntAct/BioGRID) [PMID 31980649]; FERMT2 (BioGRID) [PMID 34079125]; FFAR1 (BioGRID) [PMID 33961781]; FGF4 (BioGRID) [PMID 33961781]; FGFR1 (BioGRID) [PMID 18022941]; FHIP1A (BioGRID) [PMID 34079125]; FHIP1B (BioGRID) [PMID 34079125]; FLOT2 (BioGRID) [PMID 34079125]; FLVCR1 (BioGRID) [PMID 34079125]; FNDC3A (BioGRID) [PMID 34079125].
RAB5A interacts with FNDC5 (BioGRID) [PMID 33961781]; FRS2 (BioGRID) [PMID 34079125]; FSCN1 (BioGRID) [PMID 31298480]; FZD4 (BioGRID) [PMID 25198863]; FZR1 (BioGRID) [PMID 33306668]; GBF1 (BioGRID) [PMID 34079125]; GDI1 (IntAct/BioGRID) [PMID 28514442, 31980649, 33961781, 35271311]; GDI2 (IntAct/BioGRID/HPRD) [PMID 10512627, 28514442, 31980649, 33961781, 34079125, 35271311]; GFAP (IntAct) [PMID 32814053]; GGA1 (BioGRID) [PMID 34079125]; GGA3 (BioGRID) [PMID 34079125]; GIPC1 (BioGRID) [PMID 34079125]; GJA1 (BioGRID) [PMID 34079125]; GLG1 (IntAct/BioGRID) [PMID 31980649]; GLRX3 (BioGRID) [PMID 34079125]; GNL3 (IntAct/BioGRID) [PMID 29568061]; GOLGA3 (BioGRID) [PMID 34079125]; GOLGA5 (BioGRID) [PMID 34079125]; GOLGA7 (BioGRID) [PMID 33961781]; GOLGB1 (BioGRID) [PMID 34079125]; GOPC (BioGRID) [PMID 34079125]; GORASP2 (BioGRID) [PMID 34079125]; GOT1 (BioGRID) [PMID 33961781]; GRIK4 (BioGRID) [PMID 15782196]; GRIPAP1 (BioGRID) [PMID 34079125].
RAB5A interacts with GRPEL1 (IntAct/BioGRID) [PMID 29568061]; GTF2B (IntAct/BioGRID) [PMID 31980649]; GTPBP4 (IntAct/BioGRID) [PMID 29568061]; H1-2 (IntAct/BioGRID) [PMID 31980649]; H1-3 (IntAct/BioGRID) [PMID 31980649]; H2AP (BioGRID) [PMID 33961781]; H2AZ1 (IntAct/BioGRID) [PMID 31980649]; H2AZ2 (IntAct/BioGRID) [PMID 31980649]; HAGH (IntAct/BioGRID) [PMID 29568061]; HAX1 (BioGRID) [PMID 26186194]; HDDC3 (BioGRID) [PMID 33961781]; HDLBP (BioGRID) [PMID 36244648]; HERC2 (BioGRID) [PMID 26355680]; HIVEP1 (IntAct/BioGRID) [PMID 26496610]; HLA-A (BioGRID) [PMID 34079125]; HMGN2 (IntAct/BioGRID) [PMID 31980649]; HMGN3 (IntAct/BioGRID) [PMID 31980649]; HMOX2 (BioGRID) [PMID 34079125]; HNRNPA3 (IntAct/BioGRID) [PMID 31980649]; HNRNPC (IntAct/BioGRID) [PMID 31980649]; HNRNPCL1 (IntAct/BioGRID) [PMID 31980649]; HNRNPH3 (IntAct/BioGRID) [PMID 31980649]; HNRNPM (IntAct/BioGRID) [PMID 31980649]; HNRNPR (IntAct/BioGRID) [PMID 31980649]; HNRNPU (IntAct/BioGRID) [PMID 31980649].
RAB5A interacts with HOOK1 (BioGRID) [PMID 34079125]; HRAS (BioGRID) [PMID 30655611]; HSD17B12 (IntAct/BioGRID) [PMID 31980649]; HSPB1 (IntAct/BioGRID) [PMID 31980649]; HTATIP2 (BioGRID) [PMID 21252234]; HTT (BioGRID) [PMID 34079125]; IGF2BP2 (BioGRID) [PMID 22939629]; IGF2BP3 (HPRD) [PMID 15388334]; IGF2R (IntAct/BioGRID) [PMID 29568061, 34079125]; IKBKE (IntAct) [PMID 17353931]; IL1B (BioGRID) [PMID 32597834]; INCA1 (IntAct) [PMID 32814053]; INF2 (BioGRID) [PMID 34079125]; INPP5B (BioGRID) [PMID 34079125]; INPP5F (BioGRID) [PMID 34079125]; INS (BioGRID) [PMID 32457219]; IPO9 (IntAct/BioGRID) [PMID 31980649]; IRS4 (BioGRID) [PMID 34079125]; ITGA2 (IntAct/BioGRID) [PMID 31980649]; ITGA3 (IntAct/BioGRID) [PMID 31980649]; ITGB1 (IntAct/BioGRID) [PMID 16754960, 34079125]; ITM2B (BioGRID) [PMID 34079125]; ITM2C (BioGRID) [PMID 34079125]; ITSN1 (BioGRID) [PMID 22558309]; JAG2 (BioGRID) [PMID 34079125].
RAB5A interacts with JPH1 (BioGRID) [PMID 34079125]; JUP (IntAct/BioGRID) [PMID 31980649, 34079125]; KARS1 (IntAct/BioGRID) [PMID 29568061]; KCNA5 (BioGRID) [PMID 18755741]; KCNN3 (BioGRID) [PMID 22952906]; KDR (BioGRID) [PMID 23393387]; KIAA1549 (BioGRID) [PMID 34079125]; KIF14 (BioGRID) [PMID 31586073]; KIF16B (BioGRID) [PMID 34079125]; KIF23 (BioGRID) [PMID 31586073]; KIF3B (BioGRID) [PMID 12832475]; KIRREL1 (BioGRID) [PMID 34079125]; KTN1 (BioGRID) [PMID 34079125]; LAMTOR1 (IntAct/BioGRID) [PMID 32814053, 34079125]; LANCL1 (IntAct/BioGRID) [PMID 29568061]; LDHA (BioGRID) [PMID 26344197]; LDHB (BioGRID) [PMID 26344197]; LDLR (IntAct/BioGRID) [PMID 31980649]; LEMD3 (IntAct/BioGRID) [PMID 29568061, 34079125]; LIAT1 (IntAct) [PMID 32814053]; LLGL1 (BioGRID) [PMID 34079125]; LMAN1 (BioGRID) [PMID 34079125]; LMNA (BioGRID) [PMID 32344865]; LNPEP (IntAct/BioGRID) [PMID 29568061, 34079125]; LNPK (BioGRID) [PMID 34079125].
RAB5A interacts with LRBA (BioGRID) [PMID 34079125]; LRP2 (BioGRID) [PMID 34079125]; LRP8 (BioGRID) [PMID 34079125]; LRRC59 (BioGRID) [PMID 34079125]; LRRK2 (BioGRID) [PMID 26355680]; LSG1 (BioGRID) [PMID 34079125]; LSR (BioGRID) [PMID 34079125]; LYAR (IntAct/BioGRID) [PMID 31980649]; MACF1 (BioGRID) [PMID 34079125]; MACO1 (BioGRID) [PMID 34079125]; MAGEB2 (IntAct/BioGRID) [PMID 31980649]; MAP3K20 (IntAct/BioGRID) [PMID 26496610]; MAP4 (IntAct/BioGRID) [PMID 31980649]; MAPT (IntAct) [PMID 35063084]; MARCKS (BioGRID) [PMID 34079125]; MARK2 (BioGRID) [PMID 34079125]; MARK3 (BioGRID) [PMID 34079125]; MAVS (BioGRID) [PMID 34079125]; MBIP (IntAct) [PMID 32814053]; MBNL1 (BioGRID) [PMID 33961781]; MCAM (BioGRID) [PMID 34079125]; MED4 (IntAct/BioGRID) [PMID 25281560]; MIA3 (BioGRID) [PMID 34079125]; MICOS13 (IntAct/BioGRID) [PMID 26496610]; MINK1 (BioGRID) [PMID 34079125].
RAB5A interacts with MKNK1 (IntAct/BioGRID) [PMID 26496610]; MOGS (BioGRID) [PMID 22939629]; MON2 (BioGRID) [PMID 34079125]; MOV10 (BioGRID) [PMID 22939629]; MRPL2 (IntAct/BioGRID) [PMID 31980649]; MRPL22 (IntAct/BioGRID) [PMID 31980649]; MTCH2 (IntAct/BioGRID) [PMID 31980649]; MTDH (BioGRID) [PMID 34079125]; MTMR14 (IntAct/BioGRID) [PMID 31980649]; MTMR6 (BioGRID) [PMID 34079125]; MTSS1 (BioGRID) [PMID 28264927]; MVP (IntAct/BioGRID) [PMID 31980649]; MXRA7 (BioGRID) [PMID 34079125]; MYC (BioGRID) [PMID 36424410]; MYO6 (BioGRID) [PMID 34079125]; NCL (IntAct/BioGRID) [PMID 31980649]; NCOA7 (BioGRID) [PMID 34079125]; NCOR1 (IntAct/BioGRID) [PMID 26496610]; NDC1 (BioGRID) [PMID 34079125]; NDRG1 (IntAct/BioGRID) [PMID 31980649, 34079125]; NECTIN2 (BioGRID) [PMID 34079125]; NEO1 (BioGRID) [PMID 34079125]; NEURL4 (BioGRID) [PMID 26355680]; NIBAN2 (BioGRID) [PMID 34079125]; NIPAL1 (BioGRID) [PMID 33961781].
RAB5A interacts with NISCH (BioGRID) [PMID 34079125]; NME2 (IntAct/BioGRID) [PMID 21988832]; NOTCH1 (BioGRID) [PMID 24662486]; NOTCH2 (BioGRID) [PMID 34079125]; NR2C2 (BioGRID) [PMID 30463901]; NUMB (BioGRID) [PMID 34079125]; NUP155 (BioGRID) [PMID 34079125]; NUP205 (IntAct/BioGRID) [PMID 29568061]; NUP42 (BioGRID) [PMID 34079125]; OCIAD1 (BioGRID) [PMID 34079125]; OCLN (BioGRID) [PMID 34079125]; OCRL (IntAct/BioGRID/HPRD) [PMID 16902405, 19795375, 21378754, 25107275, 32203420, 34079125]; OLA1 (BioGRID) [PMID 34079125]; OSBPL10 (BioGRID) [PMID 34079125]; OSBPL11 (IntAct/BioGRID) [PMID 31980649, 34079125]; OSBPL8 (BioGRID) [PMID 34079125]; OSBPL9 (IntAct/BioGRID) [PMID 29568061, 34079125]; PACSIN2 (BioGRID) [PMID 34079125]; PCMT1 (IntAct/BioGRID) [PMID 29568061]; PCTP (BioGRID) [PMID 33961781]; PDHB (IntAct/BioGRID) [PMID 31980649]; PDXDC1 (IntAct/BioGRID) [PMID 31980649, 34079125]; PDZD8 (BioGRID) [PMID 34079125]; PEAK1 (BioGRID) [PMID 34079125]; PFAS (BioGRID) [PMID 34079125].
RAB5A interacts with PGK1 (BioGRID) [PMID 34079125]; PGRMC2 (BioGRID) [PMID 34079125]; PHACTR4 (BioGRID) [PMID 34079125]; PHF11 (BioGRID) [PMID 33961781]; PI4KB (BioGRID) [PMID 34079125]; PIGT (BioGRID) [PMID 33961781]; PIK3C3 (BioGRID) [PMID 15016378, 15328530, 34079125]; PIK3CB (BioGRID) [PMID 15328530]; PIK3R1 (BioGRID) [PMID 15377662]; PIK3R4 (BioGRID) [PMID 34079125]; PIKFYVE (BioGRID) [PMID 34079125]; PLD3 (BioGRID) [PMID 34079125]; PLEKHA1 (BioGRID) [PMID 34079125]; PLEKHA4 (BioGRID) [PMID 31091453]; PMAIP1 (BioGRID) [PMID 32913203]; PNMA5 (IntAct) [PMID 32814053]; POLRMT (IntAct/BioGRID) [PMID 31980649]; POR (BioGRID) [PMID 34079125]; PPFIBP1 (BioGRID) [PMID 34079125]; PPM1B (IntAct/BioGRID) [PMID 31980649]; PPM1H (IntAct) [PMID 31663853]; PPOX (IntAct/BioGRID) [PMID 31980649]; PPP1R21 (BioGRID) [PMID 34079125]; PPP1R37 (BioGRID) [PMID 34079125]; PRKDC (IntAct/BioGRID) [PMID 31980649].
RAB5A interacts with PRMT5 (IntAct/BioGRID) [PMID 31980649]; PRMT9 (IntAct/BioGRID) [PMID 26496610]; PRPF31 (IntAct/BioGRID) [PMID 31980649]; PRPS1 (IntAct/BioGRID) [PMID 31980649]; PRPS2 (IntAct/BioGRID) [PMID 31980649]; PRPSAP1 (IntAct/BioGRID) [PMID 31980649]; PRPSAP2 (IntAct/BioGRID) [PMID 31980649]; PSMD14 (IntAct/BioGRID) [PMID 31980649]; PTGIR (BioGRID) [PMID 18498773]; PTK2 (IntAct/BioGRID) [PMID 31980649]; PTPN1 (BioGRID) [PMID 34079125]; PTPN12 (BioGRID) [PMID 34079125]; PTPN23 (BioGRID) [PMID 34079125]; PTRH2 (BioGRID) [PMID 34079125]; QARS1 (IntAct/BioGRID) [PMID 31980649]; RAB11A (BioGRID) [PMID 16354686, 26344197, 31536960]; RAB11B (BioGRID) [PMID 26344197]; RAB11FIP1 (BioGRID) [PMID 34079125]; RAB11FIP5 (BioGRID) [PMID 34079125]; RAB14 (HPRD) [PMID 16902405]; RAB1A (BioGRID/HPRD) [PMID 16902405, 26344197]; RAB1B (BioGRID) [PMID 26344197]; RAB22A (BioGRID) [PMID 19759177]; RAB2A (BioGRID) [PMID 26344197]; RAB2B (IntAct/BioGRID) [PMID 28514442].
RAB5A interacts with RAB31 (BioGRID) [PMID 26186194, 33961781]; RAB37 (BioGRID/HPRD) [PMID 10722846]; RAB3GAP1 (BioGRID) [PMID 34079125]; RAB3GAP2 (BioGRID) [PMID 34079125]; RAB4A (BioGRID) [PMID 9524117]; RAB5B (BioGRID) [PMID 35271311]; RAB5C (IntAct/BioGRID) [PMID 17353931, 26496610, 28514442, 33961781, 34079125]; RAB6A (IntAct/BioGRID/HPRD) [PMID 16902405, 31980649]; RAB6B (IntAct/BioGRID) [PMID 31980649]; RAB7A (BioGRID) [PMID 10329441, 22939629, 26344197, 34079125]; RAB8A (BioGRID/HPRD) [PMID 16902405, 26344197]; RAB8B (BioGRID) [PMID 26344197]; RABAC1 (BioGRID/HPRD) [PMID 10329441, 21988832]; RABEP1 (BIND/IntAct/BioGRID/HPRD) [PMID 8521472, 9045618, 9524117, 10720461, 11718716, 15328530 and 3 more]; RABEP2 (BioGRID) [PMID 10720461]; RABGEF1 (BioGRID) [PMID 10720461, 19759177, 23048039, 34079125]; RABGGTA (IntAct/BioGRID) [PMID 28514442, 29568061, 33961781]; RABGGTB (IntAct/BioGRID/HPRD) [PMID 7991565, 28514442, 29568061]; RABL3 (BioGRID) [PMID 34079125]; RABL6 (IntAct/BioGRID) [PMID 26496610, 34079125]; RAF1 (BioGRID) [PMID 36244648]; RAI14 (BioGRID) [PMID 34079125]; RANBP10 (IntAct/BioGRID) [PMID 31980649]; RAP1A (BioGRID) [PMID 26344197]; RAP1B (BioGRID) [PMID 26344197].
RAB5A interacts with RASA1 (HPRD) [PMID 11536198]; RBM3 (IntAct/BioGRID) [PMID 31980649]; RBM33 (IntAct/BioGRID) [PMID 29568061]; RBSN (IntAct/BioGRID/HPRD) [PMID 11062261, 15328530, 16034420, 20534488, 29568061, 34079125]; RDH11 (IntAct/BioGRID) [PMID 31980649]; RECQL4 (BioGRID) [PMID 29229926]; RELCH (BioGRID) [PMID 34079125]; RETREG1 (BioGRID) [PMID 34079125]; RGPD5 (BioGRID) [PMID 34079125]; RGPD6 (BioGRID) [PMID 34079125]; RHOT2 (BioGRID) [PMID 22939629]; RIN1 (IntAct/BioGRID/HPRD) [PMID 11703925, 17403676, 19723633]; RIN2 (BioGRID/HPRD) [PMID 11733506, 12972505]; RIN3 (BioGRID) [PMID 12972505]; RINT1 (BioGRID) [PMID 34079125]; RIT2 (BioGRID) [PMID 11703925]; RNF115 (BioGRID) [PMID 35343654]; ROBO1 (BioGRID) [PMID 34079125]; ROCK1 (IntAct/BioGRID) [PMID 31980649]; ROR2 (BioGRID) [PMID 34079125]; RPL12 (IntAct/BioGRID) [PMID 31980649]; RPL13 (IntAct/BioGRID) [PMID 31980649]; RPL13A (IntAct/BioGRID) [PMID 31980649]; RPL15 (IntAct/BioGRID) [PMID 31980649]; RPL18 (IntAct/BioGRID) [PMID 31980649].
RAB5A interacts with RPL18A (IntAct/BioGRID) [PMID 31980649]; RPL21 (IntAct/BioGRID) [PMID 31980649]; RPL27 (IntAct/BioGRID) [PMID 31980649]; RPL27A (IntAct/BioGRID) [PMID 31980649]; RPL28 (IntAct/BioGRID) [PMID 31980649]; RPL3 (IntAct/BioGRID) [PMID 31980649]; RPL32 (IntAct/BioGRID) [PMID 31980649]; RPL35A (BioGRID) [PMID 33961781]; RPL37A (IntAct/BioGRID) [PMID 31980649]; RPL6 (IntAct/BioGRID) [PMID 31980649]; RPLP0 (IntAct/BioGRID) [PMID 31980649]; RPLP0P6 (IntAct/BioGRID) [PMID 31980649]; RPN1 (BioGRID) [PMID 26344197]; RPS27 (IntAct/BioGRID) [PMID 31980649]; RPS27L (IntAct/BioGRID) [PMID 31980649]; RPS6KC1 (BioGRID) [PMID 34079125]; RRBP1 (BioGRID) [PMID 34079125]; RTN1 (BioGRID) [PMID 34079125]; RTN4 (BioGRID) [PMID 34079125]; RUFY1 (BioGRID) [PMID 14617813, 34079125]; S100A4 (IntAct/BioGRID) [PMID 31980649]; SARAF (BioGRID) [PMID 33961781]; SCAMP1 (BioGRID) [PMID 34079125, 35271311]; SCAMP2 (BioGRID) [PMID 35271311]; SCAMP3 (BioGRID) [PMID 34079125].
RAB5A interacts with SCFD1 (BioGRID) [PMID 34079125]; SCRIB (BioGRID) [PMID 34079125]; SCYL2 (BioGRID) [PMID 34079125]; SCYL3 (BioGRID) [PMID 34079125]; SDCBP (BioGRID/HPRD) [PMID 15014045]; SDF2L1 (IntAct/BioGRID) [PMID 31980649]; SEC16A (IntAct/BioGRID) [PMID 29568061, 34079125]; SEC22B (BioGRID) [PMID 34079125]; SEC23IP (BioGRID) [PMID 34079125]; SEC24B (BioGRID) [PMID 34079125]; SEC63 (BioGRID) [PMID 34079125]; SEMA4C (BioGRID) [PMID 34079125]; SGSM3 (BioGRID) [PMID 16923123]; SH3D19 (BioGRID) [PMID 34079125]; SH3GLB1 (BioGRID) [PMID 21252234]; SH3KBP1 (BioGRID) [PMID 22833562]; SHB (BioGRID) [PMID 34079125]; SLAMF1 (BioGRID) [PMID 26186194]; SLC12A2 (BioGRID) [PMID 34079125]; SLC12A4 (BioGRID) [PMID 34079125]; SLC12A6 (BioGRID) [PMID 34079125]; SLC12A7 (BioGRID) [PMID 34079125]; SLC19A1 (BioGRID) [PMID 34079125]; SLC1A3 (BioGRID) [PMID 34079125]; SLC1A5 (BioGRID) [PMID 34079125].
RAB5A interacts with SLC20A2 (BioGRID) [PMID 34079125]; SLC25A11 (IntAct/BioGRID) [PMID 31980649]; SLC25A6 (BioGRID) [PMID 33961781]; SLC29A1 (IntAct/BioGRID) [PMID 31980649]; SLC30A1 (BioGRID) [PMID 34079125]; SLC30A4 (BioGRID) [PMID 34079125]; SLC38A1 (BioGRID) [PMID 34079125]; SLC38A2 (BioGRID) [PMID 34079125]; SLC39A10 (BioGRID) [PMID 34079125]; SLC39A14 (BioGRID) [PMID 34079125]; SLC3A2 (BioGRID) [PMID 34079125]; SLC4A7 (BioGRID) [PMID 34079125]; SLC6A15 (IntAct/BioGRID) [PMID 29568061, 34079125]; SLC6A8 (BioGRID) [PMID 34079125]; SLC7A2 (BioGRID) [PMID 34079125]; SLC7A5 (BioGRID) [PMID 34079125]; SLC9A3 (BioGRID) [PMID 33095475]; SLMAP (BioGRID) [PMID 34079125]; SMAP1 (BioGRID) [PMID 34079125]; SMARCA1 (IntAct/BioGRID) [PMID 31980649]; SMARCA5 (IntAct/BioGRID) [PMID 31980649]; SMCR8 (BioGRID) [PMID 34079125]; SMN1 (IntAct/BioGRID) [PMID 31980649]; SMN2 (IntAct/BioGRID) [PMID 31980649]; SMPD4 (BioGRID) [PMID 34079125].
RAB5A interacts with SNAP23 (BioGRID) [PMID 34079125]; SNAP29 (BioGRID) [PMID 34079125]; SNAP47 (BioGRID) [PMID 34079125]; SNCA (BioGRID) [PMID 15207266]; SNRPB (IntAct/BioGRID) [PMID 31980649]; SNRPD3 (IntAct/BioGRID) [PMID 31980649]; SNRPN (IntAct/BioGRID) [PMID 31980649]; SNX1 (BioGRID) [PMID 34079125]; SNX17 (BioGRID) [PMID 34079125]; SNX2 (BioGRID) [PMID 34079125]; SNX29 (BioGRID) [PMID 34079125]; SNX3 (BioGRID) [PMID 34079125]; SNX30 (BioGRID) [PMID 34079125]; SNX5 (BioGRID) [PMID 34079125]; SNX6 (BioGRID) [PMID 34079125]; SOX2 (BioGRID) [PMID 34732716]; SPECC1 (IntAct/BioGRID) [PMID 26496610]; SPRY4 (BioGRID) [PMID 34079125]; SPTAN1 (IntAct/BioGRID) [PMID 31980649, 34079125]; SRPRA (BioGRID) [PMID 34079125]; SSR1 (IntAct/BioGRID) [PMID 31980649]; SSUH2 (BioGRID) [PMID 33961781]; ST14 (IntAct/BioGRID) [PMID 31980649]; STBD1 (BioGRID) [PMID 34079125]; STEAP3 (BioGRID) [PMID 34079125].
RAB5A interacts with STIM1 (BioGRID) [PMID 34079125]; STK38 (IntAct/BioGRID) [PMID 31980649]; STX10 (BioGRID) [PMID 34079125]; STX12 (BioGRID) [PMID 34079125]; STX17 (BioGRID) [PMID 33961781]; STX3 (BioGRID) [PMID 34079125]; STX4 (BioGRID/HPRD) [PMID 11884531]; STX5 (BioGRID) [PMID 34079125]; STX6 (BioGRID) [PMID 34079125]; STX7 (BioGRID) [PMID 34079125]; STX8 (BioGRID) [PMID 34079125]; SUN2 (IntAct/BioGRID) [PMID 21988832, 26496610, 28514442, 31980649, 33961781]; SURF4 (IntAct/BioGRID) [PMID 31980649]; SV2A (BioGRID) [PMID 34079125]; SYAP1 (BioGRID) [PMID 34079125]; SYNC (IntAct) [PMID 32814053]; SYNCRIP (IntAct) [PMID 32814053]; SYNE1 (BioGRID) [PMID 34079125]; SYNE2 (BioGRID) [PMID 34079125]; TACC1 (BioGRID) [PMID 34079125]; TAF12 (IntAct/BioGRID) [PMID 26496610]; TBC1D15 (BioGRID) [PMID 16923123]; TBC1D17 (BioGRID) [PMID 16923123]; TBC1D22B (BioGRID) [PMID 34079125]; TBC1D2B (BioGRID) [PMID 34079125].
RAB5A interacts with TBC1D3 (HPRD) [PMID 12612085]; TBC1D3C (HPRD) [PMID 12359748]; TCAP (IntAct) [PMID 32814053]; TCEAL1 (IntAct/BioGRID) [PMID 29568061]; TCF25 (IntAct/BioGRID) [PMID 31980649]; TCF3 (IntAct) [PMID 32814053]; TDRKH (BioGRID) [PMID 34079125]; TECPR2 (BioGRID) [PMID 34079125]; TEX2 (BioGRID) [PMID 34079125]; TEX264 (BioGRID) [PMID 34079125]; TF (BioGRID) [PMID 16354686]; TFRC (BioGRID) [PMID 34079125]; TGFA (BioGRID) [PMID 33961781]; TGFBRAP1 (IntAct) [PMID 25266290]; THRAP3 (IntAct/BioGRID) [PMID 31980649]; TICAM2 (BioGRID) [PMID 31980649]; TIMM44 (IntAct/BioGRID) [PMID 31980649]; TM9SF4 (IntAct) [PMID 19893578]; TMED2 (IntAct/BioGRID) [PMID 31980649]; TMED7 (IntAct/BioGRID) [PMID 31980649]; TMED7-TICAM2 (BioGRID) [PMID 31980649]; TMEM199 (BioGRID) [PMID 34079125]; TMEM209 (BioGRID) [PMID 34079125]; TMEM87A (BioGRID) [PMID 34079125]; TMF1 (BioGRID) [PMID 34079125].
RAB5A interacts with TMPO (BioGRID) [PMID 34079125]; TMX1 (BioGRID) [PMID 34079125]; TNF (BioGRID) [PMID 24980434]; TOM1L2 (BioGRID) [PMID 34079125]; TOR1AIP1 (BioGRID) [PMID 34079125]; TOR1AIP2 (BioGRID) [PMID 34079125]; TPD52L2 (BioGRID) [PMID 34079125]; TPR (IntAct/BioGRID) [PMID 29568061]; TRIM13 (BioGRID) [PMID 34079125]; TRIM14 (BioGRID) [PMID 29053956]; TRIM21 (IntAct/BioGRID) [PMID 31980649]; TRIM67 (BioGRID) [PMID 36215168]; TRIP11 (BioGRID) [PMID 34079125]; TSC1 (BioGRID) [PMID 34079125]; TSC2 (BioGRID/HPRD) [PMID 9045618, 12147258]; TSG101 (BioGRID) [PMID 27764233]; TXNIP (BioGRID) [PMID 23393387]; TYRP1 (BioGRID) [PMID 16354686]; UBE2J1 (BioGRID) [PMID 34079125]; UBIAD1 (BioGRID) [PMID 34079125]; UBR4 (BioGRID) [PMID 30111582]; UBXN4 (BioGRID) [PMID 34079125]; UNC5B (BioGRID) [PMID 34079125]; UNC5C (BioGRID) [PMID 34079125]; UNK (BioGRID) [PMID 25737280].
RAB5A interacts with UPK1A (BioGRID) [PMID 33961781]; UQCRC2 (BioGRID) [PMID 26344197]; UQCRH (IntAct/BioGRID) [PMID 31980649]; USP11 (IntAct/BioGRID) [PMID 29568061]; USP33 (BioGRID) [PMID 34079125]; USP6NL (HPRD) [PMID 11099046, 12399475]; VAMP2 (BioGRID) [PMID 34079125]; VAMP3 (IntAct/BioGRID) [PMID 29568061, 34079125, 35271311]; VAMP4 (BioGRID) [PMID 34079125]; VAMP7 (BioGRID) [PMID 34079125]; VAMP8 (BioGRID) [PMID 34079125]; VANGL1 (BioGRID) [PMID 34079125]; VANGL2 (BioGRID) [PMID 34079125]; VAPA (BioGRID) [PMID 34079125]; VAPB (BioGRID) [PMID 34079125]; VARS1 (IntAct/BioGRID) [PMID 31980649]; VDAC1 (BioGRID) [PMID 31536960]; VEZT (BioGRID) [PMID 34079125]; VIRMA (BioGRID) [PMID 29507755]; VPS11 (BioGRID) [PMID 34079125]; VPS13B (BioGRID) [PMID 34079125]; VPS18 (IntAct/BioGRID) [PMID 29568061, 34079125]; VPS33A (IntAct/BioGRID) [PMID 29568061, 34079125]; VPS35 (BioGRID) [PMID 29893854]; VPS45 (IntAct/BioGRID) [PMID 11062261, 15016378, 29568061, 34079125].
RAB5A interacts with VPS51 (BioGRID) [PMID 34079125]; VPS8 (IntAct/BioGRID) [PMID 29568061, 34079125]; VRK2 (BioGRID) [PMID 34079125]; VTI1A (BioGRID) [PMID 34079125]; VTI1B (BioGRID) [PMID 34079125]; WASHC2A (BioGRID) [PMID 34079125]; WASHC2C (BioGRID) [PMID 34079125]; WDR41 (BioGRID) [PMID 34079125]; WDR44 (BioGRID) [PMID 34079125]; WDR6 (BioGRID) [PMID 34079125]; WDR7 (BioGRID) [PMID 34079125]; WDR77 (IntAct/BioGRID) [PMID 31980649]; WEE2-AS1 (BioGRID) [PMID 36168628]; WIF1 (BioGRID) [PMID 33961781]; WLS (BioGRID) [PMID 34079125]; YBX3 (IntAct/BioGRID) [PMID 31980649]; YES1 (BioGRID) [PMID 34079125]; YKT6 (BioGRID) [PMID 34079125]; YTHDF3 (IntAct/BioGRID) [PMID 29568061]; ZC3HAV1 (BioGRID) [PMID 34079125]; ZDHHC19 (BioGRID) [PMID 33961781]; ZDHHC20 (BioGRID) [PMID 34079125]; ZDHHC5 (BioGRID) [PMID 34079125]; ZFYVE16 (BioGRID) [PMID 34079125]; ZFYVE28 (BioGRID) [PMID 19460345].
RAB5A interacts with ZFYVE9 (BioGRID) [PMID 34079125]; ZNF20 (IntAct) [PMID 32814053]; ZRANB1 (BioGRID) [PMID 35944360]; ZYX (IntAct/BioGRID) [PMID 31980649].
RAB5A is in a complex with EEA1 (CORUM) [PMID 15782196, 16143105]; RABEP1 (CORUM) [PMID 9323142]; RABGEF1 (CORUM) [PMID 9323142]; VPS11 (CORUM) [PMID 16143105]; VPS16 (CORUM) [PMID 16143105]; VPS18 (CORUM) [PMID 16143105]; VPS39 (CORUM) [PMID 16143105].